microRNA set: cell population proliferation
Species: Homo sapiens
Database: miEAA, miRPathDB GO Biological process mature

microRNAs (146):
- hsa-let-7a-5p
- hsa-let-7b-5p
- hsa-let-7c-3p
- hsa-let-7c-5p
- hsa-let-7g-3p
- hsa-miR-1-3p
- hsa-miR-100-5p
- hsa-miR-101-3p
- hsa-miR-103a-3p
- hsa-miR-106a-5p
- hsa-miR-107
- hsa-miR-10b-5p
- hsa-miR-1181
- hsa-miR-124-3p
- hsa-miR-1252-3p
- hsa-miR-125a-5p
- hsa-miR-125b-1-3p
- hsa-miR-125b-5p
- hsa-miR-126-3p
- hsa-miR-128-1-5p
- hsa-miR-128-3p
- hsa-miR-130a-3p
- hsa-miR-130b-3p
- hsa-miR-132-3p
- hsa-miR-133a-3p
- hsa-miR-133b
- hsa-miR-135a-5p
- hsa-miR-135b-5p
- hsa-miR-138-5p
- hsa-miR-140-5p
- hsa-miR-141-3p
- hsa-miR-143-3p
- hsa-miR-144-3p
- hsa-miR-145-5p
- hsa-miR-146a-5p
- hsa-miR-146b-5p
- hsa-miR-1471
- hsa-miR-148a-3p
- hsa-miR-148b-3p
- hsa-miR-152-3p
- hsa-miR-153-3p
- hsa-miR-155-3p
- hsa-miR-155-5p
- hsa-miR-15a-5p
- hsa-miR-15b-5p
- hsa-miR-16-1-3p
- hsa-miR-16-5p
- hsa-miR-181a-5p
- hsa-miR-181b-5p
- hsa-miR-182-5p
- hsa-miR-184
- hsa-miR-185-5p
- hsa-miR-186-5p
- hsa-miR-18a-5p
- hsa-miR-190a-3p
- hsa-miR-193a-3p
- hsa-miR-193b-3p
- hsa-miR-195-5p
- hsa-miR-196a-5p
- hsa-miR-196b-5p
- hsa-miR-198
- hsa-miR-199a-3p
- hsa-miR-199a-5p
- hsa-miR-19a-3p
- hsa-miR-19b-3p
- hsa-miR-200a-3p
- hsa-miR-200a-5p
- hsa-miR-200b-3p
- hsa-miR-200b-5p
- hsa-miR-200c-3p
- hsa-miR-203a-3p
- hsa-miR-203a-5p
- hsa-miR-204-5p
- hsa-miR-205-5p
- hsa-miR-206
- hsa-miR-21-5p
- hsa-miR-212-3p
- hsa-miR-214-3p
- hsa-miR-215-5p
- hsa-miR-218-5p
- hsa-miR-22-3p
- hsa-miR-221-3p
- hsa-miR-223-3p
- hsa-miR-23a-3p
- hsa-miR-26a-5p
- hsa-miR-26b-5p
- hsa-miR-27a-3p
- hsa-miR-27a-5p
- hsa-miR-27b-3p
- hsa-miR-296-3p
- hsa-miR-29a-3p
- hsa-miR-29b-3p
- hsa-miR-29c-3p
- hsa-miR-300
- hsa-miR-3065-5p
- hsa-miR-30a-3p
- hsa-miR-30a-5p
- hsa-miR-30c-5p
- hsa-miR-30e-3p
- hsa-miR-31-5p
- hsa-miR-326
- hsa-miR-339-3p
- hsa-miR-34a-3p
- hsa-miR-34a-5p
- hsa-miR-34b-5p
- hsa-miR-34c-5p
- hsa-miR-3690
- hsa-miR-376c-3p
- hsa-miR-378a-3p
- hsa-miR-410-3p
- hsa-miR-424-5p
- hsa-miR-4260
- hsa-miR-429
- hsa-miR-4464
- hsa-miR-449a
- hsa-miR-451a
- hsa-miR-452-5p
- hsa-miR-4720-3p
- hsa-miR-4761-3p
- hsa-miR-487b-3p
- hsa-miR-491-5p
- hsa-miR-494-3p
- hsa-miR-495-3p
- hsa-miR-497-5p
- hsa-miR-5003-5p
- hsa-miR-503-3p
- hsa-miR-505-3p
- hsa-miR-524-5p
- hsa-miR-5688
- hsa-miR-574-3p
- hsa-miR-582-5p
- hsa-miR-625-5p
- hsa-miR-630
- hsa-miR-638
- hsa-miR-656-3p
- hsa-miR-6740-5p
- hsa-miR-6826-5p
- hsa-miR-708-5p
- hsa-miR-7159-5p
- hsa-miR-892b
- hsa-miR-9-3p
- hsa-miR-9-5p
- hsa-miR-92a-2-5p
- hsa-miR-935
- hsa-miR-96-5p
- hsa-miR-98-5p
